Organism: Homo sapiens
Source: Gene Ontology annotations
Aspect: biological process
Evidence codes: IEA electronic annotation; ISS sequence or structural similarity

Genes annotated directly (2):
- DLL1 (delta like canonical Notch ligand 1): involved in, ISS; IEA
- KIF14 (kinesin family member 14): involved in, ISS; IEA

GO term: cerebellar Purkinje cell layer structural organization
The process that contributes to the act of creating the structural organization of the cerebellar Purkinje cell layer. This process pertains to the physical shaping of a rudimentary structure. The Purkinje cell layer lies just underneath the molecular layer of the cerebellar cortex. It contains the neuronal cell bodies of the Purkinje cells that are arranged side by side in a single layer. Candelabrum interneurons are vertically oriented between the Purkinje cells. Purkinje neurons are inhibitory and provide the output of the cerebellar cortex through axons that project into the white matter. Extensive dendritic trees from the Purkinje cells extend upward in a single plane into the molecular layer where they synapse with parallel fibers of granule cells.
Identifier: GO:0021693
Synonyms: cerebellar Purkinje cell layer structural organisation
Parent terms: is a anatomical structure arrangement; part of cerebellar Purkinje cell layer morphogenesis; part of cerebellar cortex structural organization
